Phenotype: somite 17
Species: Danio rerio
Database: ZFIN single-gene phenotypes, by affected structure or process
Description: Undifferentiated mesodermal component of early trunk segment 17 or metamere, derived from paraxial mesoderm; forms the myotome, sclerotome and perhaps dermatome.
Identifier: ZFA:0000727
Parent terms: is a somite
Aspect: zebrafish anatomy

Genes whose perturbation gives this phenotype (2):
- her7 (hairy and enhancer of split related-7): (somite border amorphous) her7<hu2526/hu2526> ZDB-PUB-120702-50
- supt6h (SPT6 homolog, histone chaperone and transcription elongation factor): (aplastic) supt6h<sbu2/sbu2> ZDB-PUB-070629-6
